# alpha2-adrenergic receptor activity

Organism: Sus scrofa
Source: Gene Ontology annotations
Aspect: molecular function
Evidence codes: IBA biological aspect of ancestor; IDA direct assay; IEA electronic annotation

Combining with epinephrine or norepinephrine to initiate a change in cell activity via activation of a G protein, with pharmacological characteristics of alpha2-adrenergic receptors; the activity involves transmitting the signal to the Gi alpha subunit of a heterotrimeric G protein.

Genes annotated directly (3):
- ADRA2C (adrenoceptor alpha 2C): enables, IEA; IBA
- ADRA2B (adrenoceptor alpha 2B): enables, IEA
- ADRA2A (adrenoceptor alpha 2A): enables, IDA PMID:1354394; IEA; IBA

Identifier: GO:0004938
Synonyms: alpha2 adrenoceptor
Parent terms: is a alpha-adrenergic receptor activity
